# ZNF70 (zinc finger protein 70)

Organism: Homo sapiens
Source: ChEA3 tissue library, endocrine glands
Content: genes co-expressed with the factor in samples of this tissue

Co-expressed genes (300):
ZNF716, KIN, DACT3, MYO15A, CDIN1, RPGRIP1L, RP11-2I17.1, DCD, KIR3DX1, USP6NL, CACNA1A, RASGRP3, AC009967.3, PEX26, PCDHB1, NDUFV3, GPLD1, RPS6P20, ZKSCAN3, SCIN, GABRA3, LRRN4CL, ABHD18, SCRG1, RRN3P3,
ABCC6, PLCXD1, ST18, RSRC1, C15orf40, TBR1, ZNF333, ATG10, USP27X, TTC7B, NMNAT1, CACNG8, DAAM1, UBE2Q2P1, TCAF2, KCNK6, ATCAY, DISP2, KLLN, MTO1, MS4A2, SLC60A2P1, CMB9-22P13.1, SLC36A2, HBG1,
C16orf54, MMACHC, PLEKHA3, SIX3, LCMT2, HBG2, MTND4P30, MIXL1, TBXA2R, HMGN2P46, MARVELD3, CLCN2, C3orf70, HBB, FANCD2, BMPR1B, EML6, FAM184B, RHBG, LRTM1, ZNF568, KLF2P4, HBA2, RP11-93O17.2, ADD2,
SOX11, MED19, CCDC170, NOVA1, ZNF688, ZNF766, PDE3B, ARID3A, CD226, PHACTR1, HES2, USP8, DOCK7, KCNJ3, RHOXF2B, ZNF419, RPS3AP46, RP11-628J14.1, PPM1K, MTHFD2P1, RP3-499B10.3, RPS6KA6, NKX3-1, DNAJC5B, TRIM73,
BLVRB, ZNG1E, RP11-179A10.2, ZNF785, GTF2IRD2, SFI1, WDR31, CNR2, GK5, PTPN2, CTC-260F20.3, COX7B, FRMD1, SNRPD1, DNMT3A, MIX23, SCN2B, KCNJ6, AP006285.1, AP006285.2, SLC25A37, CRB1, TNFRSF9, DPP6, CDHR4,
PPM1N, CTD-2206N4.4, F2RL3, HBA1, RP11-113I24.1, LINC02210, PRAM1, SLC7A14, C2CD3, PGBD4, AC005251.3, TIMM50, SFXN5, TDRD12, SLC25A39, CEP76, SENP5, ZBTB8A, HEPACAM, RP5-1000K24.2, ZNF26, MAST3, LRRC74B, RPS6KA5, SMYD4,
ZC3HAV1, ZNF558, JSRP1, SMPD3, TNFSF13B, COMMD4, DGCR5, LPAR4, SLC30A7, AC104389.1, HS3ST1, SLCO1A2, CHST12, DNASE1, PLAG1, FBXL18, YWHAQP5, AC006509.7, ZNF90P3, TMEM78, GTF2IP13, FCF1, ST8SIA1, ZNF85, HYCC2,
FAM124A, PNPLA1, LLNLF-187D8.1, RPSAP48, TCEANC2, LRRC36, MRPS23, AC110926.4, SCLY, LDLRAD2, PTGR3, ZNF280B, DOCK8-AS1, INO80C, MTFMT, CICP27, ADH4, ACSL6, GDPGP1, PRDX2, RHD, RP11-111M22.2, LRRC37A5P, CCNDBP1, AC022210.2,
NR5A2, S1PR2, POMP, GPM6A, NMD3, NACA4P, LRRC69, L2HGDH, FCAR, SLC27A5, C14orf39, ZNF788P, TRAPPC2, PCDHGA10, SNCA, DCUN1D3, SLITRK5, TVP23A, LRMDA, MPLKIP, CCN5, RP13-93L13.2, SCYL3, MIOX, CENPK,
ZNF302, ANKRD44, RPGRIP1, ZSWIM1, IL5RA, CHST5, SHH, AC111200.2, CCDC150, SLITRK2, RAB2B, QTRT2, TMEM266, KAT7, SLC4A1, CFAP68, AC016712.1, CDC20B, ZNF3, CA5A, EIF1AY, ERCC4, ZNF566, CRIPT, AGBL3,
OLAH, RBFOX3, NEUROD1, RNFT2, LRRC37A, BTN3A2, SENP2, HNRNPA1P54, CSPG4P12, MLLT3, NEUROD2, NCALD, MBD5, PDGFA, ZNF665, ACKR2, RP11-722G7.1, SLC3A1, HRG, HBBP1, FGD4, PCDHGA8, IZUMO2, CDH17, GFOD1,
CHRNB4, RP11-624J6.2, SLC24A4, ZNF347, ATP5F1EP2, CACNB2, PDCD6IPP2, HNRNPA1P3, CLDN11, UBBP4, CNDP1, EFCAB11, EMX2, STMND1, HBQ1, PIPOX, RPS14P8, TBC1D32, IL40, SLC25A16, PRRT2, CTC-281F24.3, RP11-286N22.8, UBE2D4, FAM76A
